Gene list: MP_ABNORMAL_GASTRIC_GLAND_MORPHOLOGY
Species: Mus musculus
Database: MSigDB 2026.2.Mm, Mammalian Phenotype Ontology
Description: any structural anomaly of any of the branched tubular glands in the mucosa of the fundus and body of the stomach that contain parietal cells that secrete hydrochloric acid and zymogenic cells that produce pepsin
Exact source: MP:0003892

Members (32):
Agr2, Atp4a, Atp4b, Bhlha15, Car9, Cckbr, Ccpg1, Cldn18, Ezr, Fgf10, Foxl1, Gast, Gkn2, Hrh2, Kcne2, Kcnq1, Kl, Mcoln1, Nkx6-3, Ocln, Pdx1, Ppt2, Runx3, Sec23b, Slc26a9,
Slc4a2, Slc9a2, Slc9a4, Smad1, Snx10, Sst, Trim50
